microRNA set: Pten
Species: Rattus norvegicus
Database: miEAA, miRTarBase mature

microRNAs (9):
- rno-miR-132-3p
- rno-miR-351-5p
- rno-miR-212-3p
- rno-miR-21-3p
- rno-miR-26a-5p
- rno-miR-26b-5p
- rno-miR-216a-5p
- rno-miR-21-5p
- rno-miR-144-3p
